matrix side of mitochondrial inner membrane
Arabidopsis thaliana, Gene Ontology annotations

The leaflet of a mitochondrial inner membrane that faces the matrix, including any protein embedded in, attached to, or peripherally associated with it.

Identifier: GO:0099617
Parent terms: is a lumenal side of membrane; part of mitochondrial inner membrane
Aspect: cellular component
Evidence codes: IDA direct assay

Genes annotated directly (1):
- NDB1 (NAD(P)H dehydrogenase B1): colocalizes with, IDA PMID:16258072
